Set: vaginitis
Species: Homo sapiens
Database: Harmonizome dataset DISEASES Text-mining Gene-Disease Association Evidence Scores
Set type: disease
Association: gene-disease associations from automated text-mining of biomedical literature
Measurement: association by text-mining

Genes (123):
EZR, FN1, SLPI, IL1B, LAP3, PEPD, SERPINH1, CD4, CXCL8, DEFB104A, IL1A, IL6, DEFB4A, CD79A, TNF, DEFA5, SPTB, TLR4, TLR2, EXTL3, PARK7, URI1, PRF1, CAT, TLR6,
FRRS1L, HSPD1, GLB1, OR6B2, FUT2, CA3, LTF, TLR1, LY96, WNT10A, PRKACB, DEFB104B, DEFB103A, IL1RN, FUT1, OR10K1, DEFB103B, AHR, HSPB7, CRHBP, TNFRSF14, SIGIRR, GYPC, SERPINA9, TCHH,
NRIP1, ATAD2, ALLC, IL10, DLAT, DDX53, YME1L1, CA10, SYN3, FLNA, TACC3, OR10T2, CD59, PER1, SHF, BLVRB, MMP8, TRIM37, IFI30, CRH, LARS1, CXCL10, TNNT1, MYD88, MPO,
ATAD3A, TIRAP, IL1R2, RIPK2, CRP, SZRD1, HLA-G, CCL20, PNP, ADH1A, HEXD, FMN1, THEM4, GNRH1, IRF6, FGF9, FPGS, KLK8, KLK15, NAGLU, CA2, PLA2G1B, OR10R2, CAMP, LYZ,
CD83, NHS, GAB2, S100A8, GET4, IGHV3-30, CCR5, LBP, RER1, IGFBP1, ESR1, OXTR, WARS1, MRPS7, TSPO, HSPA4, FOXA1, LORICRIN, CD69, JPT1, NDUFS3, BCKDHA, LCK
